STAD syndrome
Rattus norvegicus, Rat Genome Database disease ontology annotations

A syndrome characterized by a skeletal dysplasia consisting of advanced bone maturation, short and dysplastic bones, and disproportionate body measurements; facial dysmorphisms and dental anomalies; and neurodevelopmental delays ranging in severity from isolated fine motor delays to impaired intellectual development that has material basis in heterozygous mutation in the PTBP1 gene on chromosome 19p13.

Identifier: DOID:0070699
Synonyms: Masson-Paccaud-Vitobello syndrome; skeletal dysplasia, tooth anomalies, and developmental delay syndrome; STADS
Parent terms: is a autosomal dominant disease; is a bone development disease; is a syndrome; is a Neurodevelopmental Disorders; is a Tooth Abnormalities
Evidence codes: ISO sequence orthology

Genes annotated directly (1):
- Ptbp1 (polypyrimidine tract binding protein 1): ISO from OMIM; ISO from ClinVar PMID:25741868
